decreased adipocyte glucose uptake
Mus musculus, Mouse Genome Informatics, Mammalian Phenotype annotations of single-gene genotypes

reduced ability of adipocytes to take in glucose

Identifier: MP:0030017
Synonyms: decreased fat cell glucose uptake; impaired adipocyte glucose uptake; impaired fat cell glucose uptake; reduced adipocyte glucose uptake; reduced fat cell glucose uptake
Parent terms: is a decreased cellular glucose uptake; is a abnormal adipocyte glucose uptake

Genes whose perturbation gives this phenotype (19):
- Trarg1 (trafficking regulator of GLUT4 (SLC2A4) 1): Trarg1<tm1a(KOMP)Wtsi>/Trarg1<tm1a(KOMP)Wtsi> PMID:26629404
- Col5a3 (collagen, type V, alpha 3): Col5a3<tm1Dgr>/Col5a3<tm1Dgr> PMID:21293061
- Ank2 (ankyrin 2, brain): Ank2<tm1Bnt>/Ank2<+> PMID:26168218; Ank2<tm3.1Bnt>/Ank2<tm3.1Bnt> PMID:26168218
- Sik2 (salt inducible kinase 2): Sik2<tm1Lex>/Sik2<tm1Lex> PMID:24898145
- Sesn2 (sestrin 2): Sesn2<Gt(RRJ141)Byg>/Sesn2<Gt(RRJ141)Byg> PMID:22958918
- Serpina3c (serine (or cysteine) peptidase inhibitor, clade A, member 3C): Serpina3c<em1Smoc>/Serpina3c<em1Smoc> PMID:35436587
- Tnks2 (tankyrase, TRF1-interacting ankyrin-related ADP-ribose polymerase 2): Tnks2<tm1.1Yjc>/Tnks2<tm1.1Yjc> PMID:18612384
- Foxk2 (forkhead box K2): Foxk2<tm1.1Sven>/Foxk2<tm1.1Sven> PMID:30700909
- Akt2 (Akt serine/threonine kinase 2): Akt2<tm1.1Mbb>/Akt2<tm1.1Mbb> PMID:11387480
- Mad2l1bp (MAD2L1 binding protein): Mad2l1bp<tm1.2Itl>/Mad2l1bp<tm1.2Itl> PMID:27374329
- Pik3r1 (phosphoinositide-3-kinase regulatory subunit 1): Pik3r1<tm1.1Geno>/Pik3r1<+> PMID:26974159
- Cebpa (CCAAT/enhancer binding protein alpha): Cebpa<tm6Nerl>/Cebpa<tm6Nerl> PMID:17290224
- Cd36 (CD36 molecule): Cd36<tm1Mfe>/Cd36<tm1Mfe> PMID:25596128
- Ins2 (insulin II): Ins2<Akita>/? PMID:17911348
- C2cd5 (C2 calcium-dependent domain containing 5): C2cd5<Gt(IST12020E4)Tigm>/C2cd5<Gt(IST12020E4)Tigm> PMID:29378832
- Slc2a4 (solute carrier family 2 (facilitated glucose transporter), member 4): Slc2a4<tm1Jdz>/Slc2a4<tm1Jdz> PMID:14664706
- Plin5 (perilipin 5): Plin5<tm1e(KOMP)Wtsi>/Plin5<tm1e(KOMP)Wtsi> PMID:25161888
- Steap4 (STEAP family member 4): Steap4<tm1Dgen>/Steap4<tm1Dgen> PMID:17482547
- Tbc1d4 (TBC1 domain family, member 4): Tbc1d4<tm1Lex>/Tbc1d4<tm1Lex> PMID:23011063; Tbc1d4<tm1.2Arte>/Tbc1d4<tm1.2Arte> PMID:23078342
